DIAPH2
Homo sapiens, miEAA, miRTarBase mature

microRNAs (16):
hsa-miR-3617-5p hsa-miR-4659b-3p hsa-miR-6875-3p hsa-miR-641 hsa-miR-512-3p hsa-miR-4778-3p hsa-miR-17-3p hsa-miR-10b-5p hsa-miR-20a-5p hsa-miR-302c-3p hsa-miR-4659a-3p hsa-miR-4520-3p hsa-miR-4473 hsa-miR-4520-2-3p hsa-miR-4671-3p hsa-miR-520f-3p
